Organism: Rattus norvegicus
Source: MSigDB C2, Enrichment Map gene sets
Note: members projected from human orthologs

Genes (28):
Akt1 Ar Creb1 Fos Gnai1 Gnai2 Gnai3 Gnao1 Gnaz Gnb1 Gnrh1 Hras Map2k1 Map2k2 Mapk1 Mapk3 Pelp1 Pik3r1 Plcb1 Plcb2 Plcb3 Plcg1 Plcg2 Ptk2 Rac1
Raf1 Shbg Src

Pathway: PID_AR_NONGENOMIC_PATHWAY
